# regulation of germ cell proliferation (GO:1905936)

Organism: Caenorhabditis elegans
Source: WormEnrichr library GO Biological Process GeneRIF Predicted zscore
Set type: genes predicted for the term from their co-expression with genes already linked to it

Genes (200):
C08F8.3, wee-1.3, samp-1, ints-2, sumv-1, usip-1, rcor-1, athp-2, R07B7.2, hira-1, tim-1, snpc-1.2, F45F2.10, zwl-1, cpg-1, trcs-1, hop-1, wago-4, chs-1, him-17, rga-3, nefr-1, T07C4.3, C01F1.6, snpc-4,
hpo-40, memi-3, cey-2, ect-2, cye-1, ubxn-6, ntl-2.2, F56C9.3, ani-2, gsox-1, zyg-11, tbcd-1, nemp-1, mex-5, hcp-1, spn-4, sep-1, H31G24.3, uba-1, T16G12.6, athp-1, T13F2.6, egg-2, puf-5, cgh-1,
dna-2, mel-28, aka-1, marc-3, isw-1, pold-1, gld-4, kin-4, memi-1, trcs-2, parp-1, cdc-48.1, R119.1, ima-1, F25G6.9, alg-5, glp-1, wrn-1, usp28, duo-1, W06B4.1, czw-1, H04D03.2, pup-2, wdr-5.3,
F56C9.6, R04D3.3, npp-9, sun-1, gon-14, pgap-1, C27D9.1, mut-7, mrp-4, abi-1, klc-1, F31F6.1, nos-1, picc-1, meg-2, Y48G1C.8, puf-11, klp-19, icp-1, rtel-1, npp-10, zyg-9, F26G1.1, sqv-5, rad-54.L,
zif-1, mip-2, memi-2, mes-1, C50F2.2, nasp-2, nmy-2, puf-6, ced-3, duo-3, ztf-20, cpb-3, cdc-25.1, pash-1, egg-3, mre-11, rme-2, F31F6.3, larp-5, T11G6.5, cbd-1, C06A1.4, drp-1, npp-14, wago-1,
plk-1, mcm-2, pole-1, spd-2, brf-1, zipt-7.1, T19B4.5, ptc-1, meg-1, rev-3, K11H3.4, tbc-2, T22D1.5, lotr-1, npp-21, oops-1, hrde-1, C50B6.3, deps-1, T24D1.3, rmh-1, Y57A10A.31, gld-3, Y43E12A.3, xnd-1,
dgtr-1, gon-4, K09E3.7, puf-7, mip-1, R06C7.2, smc-6, npp-12, gla-3, F19B10.5, meg-4, puf-8, oma-2, F02E8.4, F23D12.2, puf-3, ZK688.5, F46B6.5, crml-1, egg-6, mex-6, C50E3.5, him-1, npp-3, srgp-1,
F54E12.2, C27C12.3, D1044.6, ima-2, sel-5, ifet-1, ufd-3, msh-6, smc-4, Y56A3A.16, F55A12.5, dnj-5, ZK973.1, orc-1, ptr-2, ythc-2, mex-1, F55A11.7, mrp-7, F31F6.2, rnp-8, npp-7, K12D12.5, hsr-9, lex-1
